GO term: protein import into peroxisome matrix, receptor recycling
Species: Arabidopsis thaliana
Database: Gene Ontology annotations
Description: The process in which peroxisome targeting sequence receptors dissociates from cargo proteins and are returned to the cytosol.
Identifier: GO:0016562
Synonyms: peroxisome matrix protein import, receptor recycling; protein transport into peroxisome matrix, receptor recycling; receptor recycling during peroxisome matrix protein import; receptor recycling during protein import into peroxisome matrix; receptor recycling during protein transport into peroxisome matrix
Parent terms: is a receptor recycling; part of protein import into peroxisome matrix
Aspect: biological process
Evidence codes: IMP mutant phenotype

Genes annotated directly (1):
- PEX4 (peroxin4): involved in, IMP PMID:35595097
